Organism: Homo sapiens
Source: miEAA, miRPathDB GO Biological process mature

microRNAs (1):
hsa-miR-153-3p

microRNA set: response to epinephrine
